endosome to lysosome trafficking defective
Caenorhabditis elegans, WormBase phenotype annotations

Contents of endosomes fail to be transported to lysosomal compartments.

Identifier: WBPhenotype:0001754
Parent terms: is a endocytic transport variant

Genes whose perturbation gives this phenotype (10):
- sand-1 (Vacuolar fusion protein MON1 homolog): (RNAi) WBPaper00036285
- 21ur-15445 (ncRNA): (allele) WBPaper00029049
- vps-45 (Vacuolar protein sorting-associated protein 45): (allele) WBPaper00029049
- tat-1 (Phospholipid-transporting ATPase tat-1): (allele) WBPaper00037899
- unc-108 (Ras-related protein Rab-2): (RNAi) WBPaper00031498
- rab-7 (Ras-related protein Rab-7a): (RNAi) WBPaper00054484
- sorf-2 (Suppressor of organelle fusion 2): (allele) WBPaper00049116
- sorf-1 (Suppressor of organelle fusion 1): (allele) WBPaper00049116
- chat-1 (CDC50 family protein chat-1): (allele) WBPaper00037899
- arl-8 (ADP-ribosylation factor-like protein 8B): (allele) WBPaper00036285
